# MP:0001790 abnormal immune system physiology

Organism: Mus musculus
Source: Enrichr library MGI Mammalian Phenotype 2017
Set type: genes associated with a phenotype

Genes (109):
Ager Ahr Alox15 Alox5 Apoe Batf3 Bcl6 Bhlhe40 Braf Btk C3 C4a Cd200 Cd22 Cd226 Cd40lg Cd70 Cd79a Cd79b Chrnb2 Ciita Cish Clec10a Clec4d Crispld2
Ctse Cwc27 Cxcr4 Cybb Dock2 E2f2 Ebi3 Fas Fgf7 Foxn1 Foxp3 Fut7 Galc Galnt1 Gcnt1 Glmp Gnai2 Gsn Gzmb Hck HLA-DQB1 Hrh1 Icam1 Icosl Id2
Ighm Il10 Il13 Il15 Il21r Il4 Il4ra Il5ra Il6 Irf1 Irf2 Irf4 Itgb6 Itgb7 Jak3 Lat Lgals2 Lig4 Lilrb4a Ltbr Man2a1 Map3k14 Mark2 Mir146 Mir155
Myd88 Nfatc1 Nfatc2 Nfkbib Nfkbiz Nod1 Nos2 Npc2 Npy1r Prkdc Psmb9 Ptprc Rasgrp1 Relb Rhbdf2 Rora Runx3 Sema4b Sgpl1 Spp1 Tbxa2r Tcirg1 Tgfb1 Ticam2 Tlr9
Tnf Tnfrsf11b Tnfrsf1a Tnfrsf1b Tnfsf11 Tslp Vav1 Xpa Zbtb1
